Organism: Mus musculus
Source: TFLink, small- and large-scale evidence (part 2 of 3)

Targets, continued:
Sugct, Ttll5, Xpo4, Pdzd7, Fkbp5, Gpd2, Arid5b, Ncs1, Nfatc4, Aktip, Snupn, Pcgf3, Adamts7, Sox30, Zfas1, Haus6, Tg, Fbrsl1, Vps54, Kif13b, Tjap1, Dpy19l1, Parp11, Ca13, Grm7,
Qtgal, Smc1b, Gal3st3, Arglu1, Flot1, Dcbld1, Tmed4, Ran, Dgki, Tmem200b, Rbmxl1, Dna2, Rfesd, Rnf130, Col6a1, Ifitm2, Sfrp1, Nxf1, Bcl11b, Snx33, Ipo8, Taok2, Myrf, Slc8b1, Gadd45b,
Polrmt, Wdr38, Cox6b1, Tube1, Pold1, Myo1e, Zfp473, Tpx2, Sec13, Pdss2, Six1, Bbip1, Mrps35, Ppp1r21, Marchf11, Pgrmc1, Hdac1, Rilpl2, Abcb7, Sema3c, Banp, Dpp9, Tbc1d2, Armcx4, Prrg2,
Mmp14, Zfand2a, Riok1, Gfra1, Zfp322a, Egln3, Cav1, Carm1, Adss2, Fancc, Tent2, Sfxn4, Gm28041, Nmi, Plekhg2, Lrrc20, Clpp, Nbas, Cdc25a, Polr2c, Cd37, Nup85, Sbno1, Tnip1, Cnppd1,
Nek5, Ftl1, Lamtor2, Magi3, Rnd3, Emid1, Etfb, Dnaja1, Nup35, Smo, Cdk4, Ppp1r12a, Slc39a1, Timm9, Vamp2, Ccdc80, Mkks, Pdk1, Dpy30, Hspa12b, Btf3, Sh3bgrl3, Rpl10a, Azin2, Heph,
Irak4, Frg1, Ccnt1, Ube3c, Got2, Daxx, Mtor, Myof, Mtfmt, Pde1a, Zfp946, Tlk2, Epha7, Pgp, Mfhas1, Lpar3, Rab18, Rnf41, Txlng, Ddx50, Traf6, Akip1, Wrap73, Ripor1, Sanbr,
Zfp275, Emg1, Gabarapl1, Gm10801, Kmt2e, Zdhhc16, Prr14l, Trappc1, Zfp239, Acss3, St6galnac2, Zfp36l2, Rplp2, Scaf4, Snx9, Maea, Snx32, Galnt15, Tysnd1, Vwa1, Gstm7, Mtmr10, Nek7, Trappc8, Smtn,
Skap2, Slc7a1, Grb10, Dcp1b, Fa2h, Dcp1a, Slc12a4, Foxa3, Zdhhc4, Ablim1, Ap3s1, Metap1, Idnk, Ablim2, Rbm26, Wdr19, Cog2, Galnt11, Sdad1, Nckipsd, Pcna, Rab23, Hnrnpul1, Sypl2, Dhx34,
Tmem68, Thbs1, Dym, Mier3, Phldb1, Lin52, Dus2, Rhbdl2, Taf4b, Pole2, Selenok, Scyl3, Rasa3, Col9a3, Zeb2, Wwc2, Zcchc3, Add3, Glrx2, Krt80, Prkag2, Ppp6r1, Lsm4, Odr4, Srpk2,
Sulf1, Gk5, Samm50, Med8, Cacnb1, Zfpl1, Csnk2a1, Nsg2, Pi4k2a, Scap, Lin9, Smarce1, Rbak, Thy1, Nr2f2, Myb, Kctd10, Cbln3, Kirrel1, Kctd3, Npm3, Mrps15, Fign, Pdf, Gm11042,
Dvl1, Ttc9c, Syde1, Rpl13, Xrcc1, Pgghg, Btd, Hsd17b4, Pbx2, Pdia5, Pcsk4, Huwe1, Zfp236, Vrk3, Camk1d, Gstm1, Gnai3, Tprn, Dnajc19, Shb, Dtnb, Camkk1, Cyp4f16, Tmem147, Zfp740,
Nt5c3, Epn1, Gfer, Asns, Neurl4, Slc22a4, Pacc1, Luc7l, Gemin2, Man1c1, Ppp1ca, Ank3, Gxylt2, Atp6v0b, Def6, Tatdn1, Lnpk, Csmd3, Arhgef4, Tspan14, Brca1, Tshz3, Lsm12, Smim30, Dctn3,
Mob1a, Gart, Dchs2, Mboat2, Dhx38, Phc3, Slc6a2, Frat1, Rbm39, Zfp935, Ercc6l2, Ppm1l, Rnf181, Commd3, Fis1, Kif13a, Ephb4, Clec2l, Xbp1, Casq1, Apbb3, Efna2, Rhoa, Ttc1, Zfp708,
Fbf1, Rapgef4, Ilf3, Ttll1, Cpne9, Psmd1, AA474408, Zfp706, Smc5, Ift80, Naa15, Ap1m1, Rpl22, Kcnk2, Vps13d, Rgs7bp, Catspere2, Tcerg1l, Nudt16, App, Senp2, Opa3, Asap1, Erg, Flad1,
Zbtb37, Sox4, Haspin, Bcl11a, Tbc1d13, Deaf1, Zfp658, Tmem33, Tbrg4, Pcbp3, Rplp0, Lrp10, Zbtb11, Synrg, Mettl16, Nif3l1, Agap1, Zfp143, Marf1, Ndufaf3, Zkscan6, Clmp, Zmiz1, Kiaa1522, Far1,
Cracr2a, Klhdc9, Phf1, Ints6, Rhobtb2, Fkbp1a, Nr2c1, Ice2, Chic1, Ulk1, Zranb3, Dcun1d5, Snapc4, Pitpnm1, Wdr48, Gna11, Dock4, Tmem123, Sod1, Steap1, Mmgt1, Lpar2, Cog3, Bag4, Itln1,
Fbxo36, Tada3, Rell2, Morf4l1, Bmp6, Tm9sf2, Tm2d2, Thumpd3, Tmem9, Hipk3, Iffo2, Ctbp2, Rcan3, Atxn10, Prdm9, Klhl3, Zfp84, E2f1, Gm28557, Klc2, Tnfsf12, Slc9a9, Fkbp14, Dpysl5, Asphd2,
Zswim7, Fkbp9, Sinhcaf, Zfp692, Srd5a3, Srp68, Cirsr, Strada, Sgo2, Rpl10, B4galnt4, Dnajc2, Spcs2, Zfp592, Ccn1, Evi5l, Cyb5r1, Nubpl, Vezf1, Mxra7, Bmp2k, Ercc3, Acsf2, Hint1, Polr3c,
Zfp423, Zfp60, Wscd2, Apoe, Pdcl3, Crip1, Ergic1, Nudt1, Akap7, Jakmip2, Bche, Tspan9, Ap4m1, Faf1, Shcbp1l, Ddx17, Gnb2, Mrpl40, Fas, Ark2n, Zfp646, Zfp507, Acly, Zswim6, Actb,
Afmid, Pik3ca, Ttc27, Slc16a11, Map1lc3a, Zfp882, Gm20449, Ube2r2, Emc10, Cfap97d2, Pcgf6, H2-K1, Aplp2, Mtpn, Taf3, Lin28b, Cox7a2l, Tmem270, Calu, Ube2e1, Fam53b, Mrps9, Nxph1, Gm10722, Ptms,
Srsf11, Tcf4, Fadd, Dynlrb2, Acvr1, Ssh2, Zfp622, Gtf2h5, Dnajc6, Tsc22d4, Gpcpd1, Mrpl49, Zfp975, Sltm, Dcaf5, Vwf, Zc3h7a, Sh3gl1, Ccdc18, Cited1, Trabd2b, Zfyve9, Odad4, Aasdh, Mapkbp1,
Zbtb22, Efcab11, Ubtd2, Bnip3l, Pgm3, Zfp282, Abcb1b, Larp1b, Ggta1, Tmem14c, Acox3, Dsn1, Lsm11, Gpn1, Tor2a, Jarid2, Gla, Sympk, Etfdh, Sh2b3, Slc23a2, B3galt2, Got1, 4930408O17Rik, Maml3,
Mamdc4, Vps36, Tmx4, Vac14, Cmss1, Impa2, Acbd5, Ttf1, Litaf, Coxfa4, Larp6, Syngr3, Ormdl2, Smad1, Tchp, Mtmr9, Hk1, P2rx3, Mbip, Osbpl6, Rint1, Tcaf1, Timm10, Map4k3, Shroom2,
Gm28036, Inhba, Pagr1a, Acad8, Lmo4, Pask, Stk39, Mrnip, Mrpl52, Slc5a3, Nfyb, Hoatz, Uck1, Pierce2, Srgap1, Ly6e, Cd1d1, Lta4h, Scrn1, Mapkapk5, Lix1l, Psmd8, Ip6k1, Smyd2, Fhip2a,
Mtfr1l, Cux2, Garin5a, Tarbp1, AW551984, Ptbp2, Svil, Dnajb9, Mab21l3, Snn, Zranb2, Gm21974, Rgs4, Zeb1, Washc2, Dmxl2, Cbx4, Gm10719, Cnih1, Fpgs, Rgs14, H2bc18, Rnaseh1, Pstpip2, Cep170,
Trp53, Gdpd1, Hps4, Acbd7, Mettl6, Rassf8, Ftsj1, Manf, Pitpnb, Rnf170, Uox, Fchsd2, Arl8b, Styx, Lmnb1, Cfap20dc, Trim6, Pip4p1, Ift38, Dph7, Arhgap10, Fam91a1, Tmem129, Ubl7, Arl4d,
Mapk12, Slc36a4, Mettl26, Amigo3, Otud5, Col6a3, Cep63, Tuba1b, Arid3c, Prr5, Sf3b4, Aamp, Cks2, Ddr2, Flrt2, Prdm2, Fancm, Flrt3, Nfya, Mapkapk3, Cth, Hcn3, Apaf1, Camk1g, Nrg4,
Polk, Srsf7, Armc9, Ints11, Dnpep, Dnah7b, Ednra, Exosc9, Batf2, Ppp1r3e, Dhrs11, Ino80b, Dnal1, Trmt1, Ankrd35, Ninj1, Kbtbd7, Atp6v1c2, Rpl29, Zfp119a, Syde2, Slc25a38, Lysmd2, Jhy, Eogt,
Setd1b, Kcnab2, Ago3, Sec23a, Habp4, Mccc1, Miga1, Fam178b, Bysl, Cdk19, Ppm1h, Zmym4, Cul5, Gm20715, Mtif2, Mapk6, Wdr54, Eme1, Tpd52, Zfp760, Zfp940, Large1, Rgs9, Sec22c, Hccs,
Trim65, Fam185a, Thbs3, Vcpkmt, Sertad4, Zfp462, Atp6v1e2, Drc5, Slc67a2, Shoc2, Zfp941, Stk36, Micall1, Serpine2, Dkk3, Nutf2, Tpp1, Tpm3, Chd8, Chst3, Aebp1, Rtp4, Ahctf1, Nxpe3, Inpp5b,
Tbc1d31, Atg101, Dhx8, Mapk8ip2, Ell2, Cxcr4, Skida1, Crppa, Cenpi, Zcchc10, Hlcs, Hid1, Reep6, Arih2, Ccdc22, Ndufa6, Nudt9, Cdk12, Rpl39, Chaf1a, Golga4, Mrps18b, Polr3k, Zfp688, Agpat4,
Adnp, Hoxb7, Mrpl48, Clasp2, Mknk1, Zfp263, Mgat4c, Snx21, Kif5b, Ttc28, Gpsm1, Slco4a1, Zfp536, Sfxn3, Sntb2, Bahcc1, Lrrc43, Tmsb10, Golga3, Lrrc42, Wbp1, Nat9, Tbx18, Arhgap17, Syf2,
En1, Rbm17, Vasp, Pmpca, Ccdc85b, Cdip1, Map2k6, Mapk8, Gstz1, Patj, Iqcb1, Fubp1, Zfp668, Mrto4, Smim17, Actr2, Rpl35a, Tmem214, Tma16, Kif5c, Wdr4, Trappc3, Ckap2l, Atl3, Cacna1g,
Snx15, Ifnar1, Per2, Psmd9, Tnfsf18, Srp72, Rap2a, Ttc5, Pcm1, Cbr3, Rp9, Plekhg1, Man1a, Gm43738, Radil, Bcar3, F2r, Gm5468, Ildr2, Pcolce, Sugp1, Atf6b, Rcsd1, Smim12, Wdr45,
Arrb2, Zfp287, Ccnd3, Dip2a, Gls, Dnajc13, Dync1i2, Zfp672, Aph1a, Sephs2, Kpna3, Zfp398, Pcdhac1, Adnp2, Ctxn1, Abcf3, Fam167a, Hat1, Mnd1, Ift88, Zfp874a, Prdm5, Rc3h1, Or1d2, Gtpbp6,
Tsfm, Mex3b, Tifa, Naf1, Homez, Skic8, Cbarp, Gtpbp1, Hmg20a, Zfp759, Fam120c, Cdk9, Itsn1, Pafah1b2, Ddx39a, Abhd17a, Cracdl, Pnma8b, Ppp1r42, Ndufv1, Psenen, Bak1, Rbsn, Gars1, Pla2g15,
Zfp276, Galt, Acss2, Leo1, Dtna, Abtb3, St8sia1, Slc35b3, Rpl11, Susd6, Tinf2, Dusp2, Slx1b, Fam227a, Klhl9, Ccny, Rbm12b1, Twnk, E2f6, Rtf1, Fbxo34, Uggt1, Dnhd1, Ldlrad4, Banf1,
Ncoa5, Drc12, Vcam1, H2bc22, Rerg, Riox2, Exoc1, Gm11060, Celf6, Plcg1, H3-3a, Pusl1, Thoc6, Ntf3, Smox, Efemp2, Ddah2, Abcd1, Noazfp, Mxd3, Gm10643, Dlg5, Odf2, Tnpo1, Dnm3,
Atad2b, Psmc6, Kazald1, Emilin2, Gltp, Rpl38, Rab33b, Pgap3, Zfp696, Mast2, Dennd1a, Fmnl3, Gpr45, Zfp956, Gpatch2, Ift81, Ifi44l, Mest, Atp5pb, Idh3g, Zkscan4, Tnfrsf19, Mfap1b, Cnot10, Uvssa,
Zwilch, Prkd2, Zfp280b, Slc35e2, LTO1, Fabp7, Galns, Nrxn1, Lrrcc1, Afg3l1, Gemin4, Mtdh, Adarb1, Vps13a, Pias4, Egf, Art5, Pax6, Zbtb47, Crat, Ctdp1, Csnk1d, Cggbp1, Uba5, Pi4ka,
Irf1, Katnal1, Axin1, Mtfr1, Phf19, Aaas, Crybg2, Hspa2, Mfn2, Rps18, P4hb, Stat6, Hectd1, Mff, Cfap36, Cd164, Bcas3, Styk1, Dhx29, Slc29a1, Slc25a32, Ghsr, Klf5, Arhgap28, Tet2,
Cebpzos, Lrrc23, Snrnp48, Ccnk, Oprl1, Tead2, Ndst3, Gm29609, Snx25, Pheta2, Lnx1, Tpt1, Naprt, Atxn3, Lrpap1, Dctd, Mphosph6, Syt11, Usp13, Aggf1, Prkrip1, Utp23, Fnbp4, Rpl14, Ube2g2,
Prkch, Phf20, Tspan7, Prmt3, Gzf1, Brca2, Ndufaf5, Phospho1, Tcp11l2, Tmem167b, Sac3d1, Cwc27, Stard9, Pnkp, Prpsap2, Sh3bgrl, Smg1, Dapk3, Hyou1, Ttc21a, Akr1a1, Gm5475, Tmem243, Ipo7, Catip,
Mtrf1l, Hmgb2, Scly, Dennd4b, Ift70a1, Stc2, Il4ra, Pick1, Yif1b, Cdh11, Itch, Kat8, Ints10, Phip, Sdc4, Mbnl2, Nfatc3, Trub2, Dmwd, Pcdh15, Csnk2a2, Trim25, 1700009N14Rik, Atf7ip2, Nek2,
Bcl10, Ppp2r1a, Rnf139, Rdm1, Mrpl27, Zfp689, Slc38a3, Armcx3, Ccnd1, Pacrg, Gtf3c4, Ppp1cc, Rnf167, Spart, Slc9a1, Ccdc158, Yae1d1, Derl2, Tmem185b, Zrsr2, Rgs8, Glt8d2, Ppp4r3b, Rab11b, Ocrl,
Arrdc4, Tap2, Celsr2, Marcksl1, Nudcd1, Mtif3, Fsd1l, Thap4, Cebpa, Ndor1, Usp38, Osbpl10, Cdc73, Skp1, Sdc2, Tmem107, Vangl1, Zcchc14, Sec24b, Rhbdd3, Vamp8, Nans, Rtn4ip1, Elac1, Zfp280c,
Cblc, Nfatc2, Stard5, Ccdc61, Zfp7, Bloc1s3, Stk24, Rbm14, Washc1, Slc20a1, Epha3, Wnt7a, Hnrnpa0, Kif1c, Heca, Ubxn11, Sirt1, Dnajc12, Csnk2b, Vcpip1, Itpa, Cox8a, Pttg1ip, Cstb, Ubxn2a,
Chmp6, Rttn, Nfkb2, Wdfy2, Oas1c, Trim45, Slc46a3, Naa16, Gtf2h1, Klf3, Dynll1, Igfbp5, Ckap2, Serpina3n, Coasy, Agpat2, Uba1, Snrpd3, Tmem42, Gm11168, Zdhhc19, Selenot, Prr7, Dnai7, Rnf114,
Rtel1, Slc35h1, Vars1, Rad54l2, Ipo5, Fut8, Igf2bp2, Gm3411, Jade2, Abhd10, Agap3, Stx4a, Lrrc51, Foxp1, Ift122, Adipoq, Heatr1, Zfp809, Tssc4, Psmb4, Fermt2, Stard4, Rabgap1l, Thsd7a, Lrrc8b,
Cnot3, Aldh18a1, Asxl1, Rptor, Tmem63b, Odf2l, Arhgef39, Cpsf1, Pwwp3a, Chtf18, Tle6, Zfp938, Gnptg, Surf1, Cep152, Lrrc4c, Ptpa, Stk38l, Fndc10, Hadha, Ankrd27, Phpt1, Nsmaf, Itprip, Msl3l2,
Tufm, Cetn4, Emc4, Arhgap11a, Txnrd1, Snhg16, Cox15, Plcl1, Btbd10, Spry1, Lmo1, Me3, Prkci, C730034F03Rik, Znfx1, Oaf, Prkcz, Snap47, Spata7, Zfp511, Wars2, Dctn2, Map1a, Usp31, Usp27x,
Acad9, Per1, Cdc123, Zcchc17, Ankhd1, Galnt3, Pebp1, Nudt19, Suds3, Zfp790, Khdrbs1, Ier3ip1, Cenpq, Sdcbp, Adam22, Kdm3a, Ngly1, Cep78, Arhgap31, Tacc3, Zfp189, P2ry2, Sco2, Fndc1, Dph2,
Lcor, Itga9, Rps19bp1, Hepacam2, Prkn, Kctd8, Aldh7a1, Rpl27, Msl2, Tgds, Ccdc30, Tmem204, Yars1, Nceh1, Sh3rf2, Fez1, Gch1, Dpy19l4, C1rl, Lsm7, Ypel5, Trim9, Cers2, Lrrc41, Stt3a,
Rpn1, Dab2, Arhgef11, Brwd3, Actn4, Tlr5, Zswim4, Mospd1, Flvcr1, Efnb1, Gtf2ird2, Trappc2b, Lpcat1, Lin54, Fhod3, Alkbh6, Myo10, Acsl6, Map2k3, Cdk5r1, 6430548M08Rik, Mrpl3, Scml4, Atp5if1, Rnf103,
Vti1b, Calhm5, Cilk1, Abhd3, Aldh1a2, Galm, Hexd, Shc3, Scarb2, Kalrn, Mpdu1, Trp53rkb, C1galt1, Meig1, Zfand2b, Pls3, Cdc20, Mri1, Pes1, Gng10, Ifit2, Hnrnpu, Tob1, 4933430I17Rik, Ninl,
Ryk, Tlcd3a, Scp2, Rcbtb2, Tet3, Prdx1, Rpl34, Mafg, Slc25a11, Cfap45, Paqr4, Fat4, Acyp1, Rnf4, H2ac15, Spg7, Birc3, Abcg1, Scamp4, Sash1, Rbm19, Rps14, Eif3h, Acbd3, Inpp5k,
Armc7, Arsa, Tshz2, Rasa4, Bax, Slc5a6, Elmo2, Ubxn10, Slc35b2, Coa7, Rsrc2, Jun, Dtd1, Slc72a1, Mpped2, Adam17, Asgr1, Chtf8, Rpl35, Nek4, Ehd3, Tmem208, Lyst, Osbpl11, Rraga,
Sfrp4, Trim67, Naxe, Top1mt, Gpkow, Traj38, Svip, Snx18, Irak2, Ctns, Gpr107, Gm28051, Tent4b, Dhcr24, Cox19, Nol8, Mvb12a, B3galt4, Rac1, Emp1, Hand2, Mtrr, Smoc1, Ube2e2, Dclre1b,
Bsg, Mrtfb, Atp9a, Tdp2, Kxd1, Pigx, Atn1, Pnrc1, Rhpn1, Tmem170b, Ranbp10, Ccdc171, Kdg4, Usp20, Wdr1, Bmi1, Eaf1, Hyal2, Zfp57, Efna4, Tcf3, Lrrc49, Atxn7, Mettl27, Nrp1,
Cnnm4, Abca7, Smc2, Prss12, Bcap29, C1qtnf9, Spata1, Oxsr1, Mxi1, Rdx, Chadl, Osbp, Kctd21, Ak2, Cyfip2, Scaf11, Crim1, Slco5a1, Fhip1b, Hnrnpa1, Txn1, Slc25a39, Snx6, Ewsr1, H2ac7,
Fam171a1, Fam161a, Pold2, Gorab, Mcts1, Ptn, Pdcd7, Pgbd1, Mib1, Prag1, Pex6, Kat6b, Tcaf2, Insl6, Mrps21, Ylpm1, Tgfb3, Prkab2, Hycc1, Kmt5b, Sec14l2, Dek, Sarnp, Vat1l, Atp8b5,
Elmo3, Cnrip1, Cdk5r2, Phactr4, Gdf5, Pik3cb, Zfp451, Glt28d2, Foxo6, Esrrg, Lrif1, Ang, Srsf5, Rbpj, Slc38a12, Neurl2, Trmt13, Cdo1, Mob1b, Sertad2, Bmp4, Phldb2, Aurka, Tgfbi, Abhd6,
Sirt3, Trim44, Erc1, Zc3hc1, Map3k2, Reep4, Ppox, Fosl2, Zfp994, Tmem59, Cnot2, Memo1, Ccdc126, Tmem132b, Angpt4, Sfi1, Derl1, Cfap54, Eif6, Tprkb, Bcl6b, Brk1, Mitd1, Sptssa, Pigk,
Tex22, Mtmr11, Csnk1g2, St7l, Mtnd1, Rnf14, Foxk2, Bltp3b, Nap1l3, Emc2, Esf1, Dbn1, Spdye4b, Rab2b, Aspn, Ufsp1, Rps15, Vps26a, Hadhb, Zfp606, Lrrc74b, Creb3, Hycc2, Tctn1, Psat1,
Tbl3, Iqgap2, Nampt, Ddx46, Fam50a, Camk1, Rpl6, Hgf, Bpnt2, Rcl1, Tpcn2, Pef1, Atosb, Egr2, Tafa3, Adamts10, Exosc7, Gtf2i, Gm20431, Zfp341, Samd1, Spef1l, Dnajb11, Stk4, Aadat,
Hnrnpf, Dexi, Atp13a3, Ddhd1, Lrrn4cl, Has2, Rab11fip2, Tbc1d10c, Taf1a, Dnajb3, Atxn2l, Zer1, Ctc1, Arhgap24, Trub1, Dpysl2, Ly6h, Asf1b, Ubxn1, Chid1, Cdc16, Man2b2, Zfp867, Smim29, Trim39,
Nuak1, Zkscan14, Nol4l, Copa, Mpc1, Itga11, Dctn5, Parp8, Rnft1, Gemin8, Psma7, Tpm1, Ntrk2, Cnr1, Pin4, Septin4, Matr3, Ccna1, Yipf4, Zgrf1, Rubcnl, Ifrd2, Cmtr2, Commd4, Slc9a4,
Ier5l, Dnaja4, Gmppb, Slc38a7, Decr2, Atad5, Bora, Dera, Hoxa9, Lingo3, Mras, Tsnaxip1, Mbtps1, Serpine1, Plcd1, Bicd1, Tgfa, Thbs4, Tlcd1, Fam89b, Mpi, Mib2, Traf3, Gnb1l, Rgs19,
Prcc, Gbe1, Nap1l1, Canx, Eif3k, Zkscan8, Actn3, Kazn, Ppp1r14a, Iqschfp, Pms2, Uri1, Scube1, Eif2s1, Atp6v0a2, Gtpbp10, A130057D12Rik, Nde1, Prelid1, Elavl2, Mmp16, Ola1, Dennd2a, Bend6, Zfp974,
Tars3, Ctf1, Csnk1e, Lemd3, Cenpo, Dnaaf5, Msh3, Zfp532, Trim71, Efnb2, Zim1, Basp1, Msmo1, Fth1, Snw1, Orai3, Eef1akmt3, R3hcc1, Arhgdia, Lrp3, Nnt, Aldh6a1, Wdr11, Rfx3, Arhgap39,
Mtpap, Ascl2, Naa30, Abi2, Bace1, Smyd5, Rgs9bp, Mia3, Hp1bp3, Amacr, Gnpda1, Pde7a, Mbnl1, Atp1b3, Pwwp2b, Fzd7, Hddc2, Akap9, 4933408J17Rik, Extl3, Zfp871, Lrrc8a, Rnf217, Actn2, Pfn2,
Ppm1f, Gdi2, Zfp326, Dock10, Sms, Gclm, Grb14, Elavl1, Ly75, Gm26920, Exoc7, Grpel2, Brf1, Ggt7, Midn, Bod1l, Dis3l, Klhl18, Hook3, Tns3, Sgcd, Fkbp8, Arhgap44, Itga3, Adamts6,
Hexb, Fnta, Nat10, Mrpl24, Bcl2l13, 5930422O12Rik, Tepsin, 4933406P04Rik, Ass1, Rras2, Gsk3b, Zfp961, Hs3st1, Haus8, Hsbp1, Ywhaz, Zc3hav1l, Usp33, Grk6, Vps37d, Mtmr2, Vti1a, Polr2e, Btg2, Lrp2bp,
Psg16, Amotl1, Ethe1, Ddb2, Abhd14b, Mppe1, Rabif, Ezr, Map2, Cdkn2c, Rasa1, Smg8, Gpr108, Bckdha, Frat2, Fam98c, Slc35b4, Mrc2, Mogs, Cdca4, Polr3b, Mcm8, Rnf157, Ube3d, Rps3,
Tmem119, Gabrg1, Mrpl1, Dhodh, Txndc9, Tmed10, Zbtb39, Tnfrsf11a, Prn, Rcan2, Dlx2, Nsg1, Ccdc25, Atpsckmt, Tns1, Ero1a, Acsm1, Egln2, Uap1l1, Psmb9, Klhl12, Mark4, Polr2l, Pex12, Gmps,
Mccc2, Tars2, Lyzl6, Ccdc38, Pdlim4, Tubb6, Nipa1, Pigc, Ppp2r3c, Pigo, Phtf2, Gm12689, Psma1, Tacr3, Oplah, Tbc1d20, Zfp949, Pou6f1, Jup, Raver2, Cog6, Tspyl3, 1700069L16Rik, Hbp1, Pde6d,
Babam1, Gm10840, Ccdc12, Sez6l2, Ndufv2, Pkd2, Acer3, Camk2g, Slc43a1, Zfp719, Dnajc15, Ralgps2, Tecpr1, Atf7ip, H2ac20, Pbxip1, Chrnb4, Sdf4, Mrpl33, Arv1, R3hcc1l, Psmb5, Usp12, Ranbp1, Nod1,
Rwdd2a, Mtg1, Slc25a3, Ttf2, Aurkaip1, Chst8, Tnrc18, Ephx2, Hhex, Cct6b, Zhx2, Crnkl1, Wasf1, Cadm1, Timm21, Golt1b, Gpank1, Smpd4, Dut, Rgl1, Ppfibp1, Ung, Ptprm, Eif3j1, Ssh3,
Perp, B4galt6, Ptcd3, Septin9, Cmya5, Homer1, Pigs, Wnt11, Pnpla8, Ap1g2, Cep72, Mat2a, Piezo2, Zbtb34, Etv4, Apool, Dhx37, Or52n4, Gm21972, Mrm3, Pigz, Nasp, Hdhd2, Hk2, Ptpdc1,
H2ac23, Zfp959, Sipa1l3, Zfp458, H1f1, Sumf1, Nuf2, Zdhhc1, Zbtb10, Smc3, Hes1, Ccdc90b, Col16a1, Polr1b, Rgp1, Tmem167, Myo3b, Zfp574, Steap4, Mettl15, Prorsd1, Fam110a, Tfpt, Ebna1bp2, Alg5,
Tm7sf3, Kcnma1, Zfp583, Rbm5, Tmem230, Cenpm, Xrcc6, Matcap1, Prmt2, Asb13, Mphosph8, Zfp407, Trpm5, Scnm1, Zfp36l1, Rfc3, Vmn2r4, Cdc42ep3, Cep41, Ipo13, Smn1, Trmu, Cop1, Cdkl2, Pabir1,
Dusp1, Inafm1, Ctu2, Myo1c, Armcx5, Ssbp1, Arid3a, Mcrip1, Ube2h, Slc25a42, Prkdc, Fut2b, Taco1, Zfp810, Pskh1, Cmc2, Gm9903, Tbc1d10a, Icam1, Oscar, Macir, Engase, Rab8b, Fcgrt, Usp32,
Pou3f1, H1f10, Ehd2, Malt1, Ctbs, Gphr, Eif2ak4, Polr1f, Tmem26, Rad21, Omd, Gm3336, Slf2, Gnb1, Elk4, Col8a2, Zbed6, Tacc1, Enc1, Cstf2, Lonrf1, Tatdn3, Cbl, Ywhag, Mrpl28,
Ap2b1, Nudt3, Zfp420, Tedc1, Anapc4, Arhgef25, Lzts3, Cab39l, Eif3d, Cfap126, Hs6st3, Ndnf, Mfap3l, Tubgcp6, Heatr5b, Mad2l1bp, Nol10, Degs1, Satb2, Uckl1, Top2a, Smpd2, Msi2, Rps24, Amer3,
Cactin, Uqcr10, Cul7, Phactr1, Retreg2, Wdr24, Kcna4, Psma8, Crybg1, Arhgap29, Dbi, Oxct1, Txndc15, Uxs1, Plxnb1, Rnf128, Orc3, Tmem141, Slc35f1, Adamtsl4, Swi5, Myo6, Slc44a5, Tgs1, Xylt2,
Ccl25, Borcs5, Mef2c, Mrps6, Slc1a2, Hmgb3, Ccz1, Gpx1, Clec14a, Ssc5d, Plekha1, Gorasp1, Hmgn1, Dand5, Rsrp1, Hace1, Tmem161b, Zfp597, B3glct, Sh2d3c, Rela, Hspa12a, Baiap2l2, Hdgf, Parp3,
Mboat7, Stxbp6, Adrm1, Nelfe, Plrg1, Trnt1, Fbln5, Slc26a5, Rbm34, Usp46, Gen1, Taf5, Grep1, Med27, Dipk2a, Rap1b, Rps23, Socs2, Abca14, Atp2b4, Nxt2, Epc1, Lyar, Lamb3, Tnfrsf9,
Appl2, Rarg, Zfp365, Sgo1, Vopp1, Usp45, Zfp35, Fam135a, Stox2, Fbxo16, Ercc5, Gpatch3, Adgrg6, Ssbp3, Ppie, Flcn, Sdhaf2, Chmp3, Ttc33, Ppil3, Mpg, Bud31, Tomm40, Cfap300, Vstm2a,
Fbxw17, Oaz1, Samd15, Elp1, Pin1, Eif2ak1, Ophn1, Dok4, Slc48a1, Mrpl20, Gpr180, Cd24a, Ica1l, Ehbp1, Pcdh19, Cdc50a, Mterf3, Itga2b, Plk3, Il6, Rnf168, Ric8a, Psmd7, Ckmt1, Appl1,
Zbtb7b, Rbm18, Tcaim, Spata6, Atf5, Wdr82, Actr6, Tmem179b, Slc16a1, Alx4, Arfgap3, Gm20458, Selenop, Gstt1, Maco1, Noa1, Ankrd26, Ddit4l, Puf60, Naa25, Tmem131, Cnot12, Tanc2, Cbln1, Fv1,
Dcaf4, Alms1, Rpl19, Dcakd, Cfap77, Ttll3, Sorbs2, Islr2, Mocs3, Cnnm2, Gm10961, Donson, Tfdp2, Pan3, Lima1, Hdgfl2, Abtb1, Gns, Rrp8, Gm5444, Hif1an, Tlr4, Anxa11, Lama4, Lcmt1,
Spout1, Mcub, Lamtor5, Mtcl3, Col24a1, Mtx2, Ybey, Zswim8, Kntc1, Irf3, Snrpa1, Shq1, Sp7, Tab1, Prkab1, Trip12, Thoc2, Fras1, Rffl, Zfp820, Kiaa0895, Atp23, Rrs1, Hdlbp, Dcaf1,
Slitrk5, Nom1, Actrt3, Gas2l1, B3gat2, Kif11, Ddah1, Rcn2, Mxd4, Atp5mc3, Pik3c2b, She, Dnlz, Orc6, Cyp46a1, Angptl2, Trak2, Rdh10, Map3k5, Dcaf13, Hexim2, Dll1, Golga5, Fam149b, Zfp558,
Stpg1, Ca11, Naglu, Slc39a9, Dennd3, Pafah1b3, Plxna4, Rce1, Nek9, Hydin, Golga1, Sirt6, Tesk1, Tm2d3, Zmym3, Rpgr, Ccdc92b, Tent5a, Sbds, Erap1, Ube2s, Rprm, Tipin, Cdc45, Alkbh5,
Ints9, Nfic, Cpne8, Tusc2, Tst, Bcor, Tada1, Tnfaip8l1, Slc17a5, Pts, Cln3, Timm8a1, Sqle, Erh, Safb2, Zfr, Creld2, Dzip1, Poldip2, Hax1, Smcr8, R3hdm1, Cep112, Ctnna3, Ncapg2,
Pold3, Ubb, Drg1, Uqcc2, Snapc3, Coq6, Gucy1a2, Nhlrc1, Paxx, Pmepa1, Ocel1, H2-Q4, Vgf, Supt3, Stxbp3, Kctd11, Polr2b, Washc3, Ahcyl2, Dnah7a, Mycl, Tmem38b, Yod1, Nptx2, Gpr3,
Mrpl55, Rsf1, Ccdc9, Ccdc82, Fabp12, Slc6a17, Acsf3, Ankrd28, Dcaf10, Calml4, Hsf1, Otop2, Usp3, Nqo1, Dnase1l1, Yy1, Cdh13, Zdhhc20, Nit1, Mad2l1, Scd1, Acaa1a, Ablim3, Wdcp, Zbtb48,
Zfp382, Ston1, Pheta1, Col4a2, Spag17, Me1, Cep57, Gphn, Uevld, Rnf213, Cd68, Poli, Zmynd11, Dennd4a, Taf1c, Zfp61, Sack1h, Mef2a, Gtf2h3, Avpi1, Pigu, Magi1, Arhgef40, Tenm2, Tyw5,
Dstn, Camsap1, Jrkl, Dusp13, Cib1, Ranbp3, Tpgs2, Sgpp1, Lgr6, Fus, Ppm1k, Kras, Ccdc66, Cds1, Prdx4, Rprd2, Golim4, Fam241b, Paip2, Tmem200a, Sar1a, Spindoc, Dhrs4, Susd4, Osr2,
Pgap4, Arhgef19, Brms1l, Dab1, Gtf2a2, Dnali1, Gga1, Abca17, Dpy19l2, Sbno2, Cops6, Drd1, D5Ertd579e, Lrp1, Pphln1, Rragb, Mtg2, Sik3, Farp1, Slc39a3, Wdr5, Usp43, Runx1t1, Lmcd1, Ncoa1,
Tigd5, Tmem201, Nsmce2, Tmem101, Inpp5f, Sgpl1, Zfp169, Zfp605, Chst15, Ccdc191, Coil, Gde1, Tmtc2, Mpnd, Repin1, Wipi2, Cit, Lsm8, Tent5b, Rnf13, Shank3, Npc1, Aacs, Tbc1d9b, Cux1,
Brat1, Map3k8, Ccdc89, Brd10, Rbpms2, Eif2s3x, Ube2v2, Glb1, Ubac2, Abca1, Arl6ip6, Homer3, Fgfr2, Dlec1, Ntpcr, Sulf2, Cyp51, Fyn, Ankib1, Pura, Ankdd1b, Med30, Esco1, Zc3h10, Slc1a5,
Nln, Slc24a3, Ndufa5, Vsnl1, Fancl, Tmem229a, Spint2, Cenph, Csrnp2, Myl4, Iba57, Aldh3a2, Atp6ap2, Cpsf2, Ik, Sun1, Cdk5rap2, Ttbk2, Rere, Hsdl2, Ift20, Sec24c, 2010109A12Rik, Atg16l2, Diaph1,
Ccdc73, Cyb5a, Prpf38b, Top1, Cdh10, Trim41, Rps4x, Rbm41, Aldh5a1, Enah, Sergef, Ppp2r5c, Parl, Paox, Cmc1, Hikeshi, Alg1, Arfip2, Lhfpl2, Tceanc, Lix1, Mcph1, Kpna6, BC051142, Fbxo2,
Ndc80, Cbfa2t2, Sipa1, Rnf149, Lrrc15, Elf5, Stam, Fbn1, Hnrnpl, Uspl1, Pak2, Arl5a, Sec22b, Sos2, Dennd11, Rnf32, Trim32, Mgat4a, Atp5f1e, Clec2d, Fzd9, Kif18a, Rasl10b, Bambi, Sp9,
Gatad2a, Churc1, Mrps22, Smim10l2a, Ugt1a6a, Rasl2-9, Nprl2, Neu3, Exoc4, Best1, Bbx, Serp1, Ttyh3, Cog1, H2aj, Kctd2, Rfx7, Grik4, Emc6, Rbbp7, A930004D18Rik, Ric1, Rxrg, Gria1, Galnt17,
Gm10778, Tmem11, Atg2b, Wdr74, Gusb, Rpsa, Pmel, Slc29a2, Dhps, Zxdc, Shc4, Tasor2, Caprin1, Ubald2, Peli2, Traf5, Gm11992, Acot7, Slc1a4, Gm8113, Gm11733, Fanca, C2cd2l, Rab31, Nabp2,
Gm10604, Dtx3l, Ube2j2, Kif14, Gjc1, Itga4, Exosc2, St18, Speg, Zdhhc17, Arf1, Capn7, Dram1, Zmat2, C1qtnf6, Setbp1, Tubgcp5, Dhx33, U2surp, Cep19, Mns1, Carf, Nrm, Zbed3, Ctnnd1,
Hipk1, Kifc1, Dagla, Jakmip3, Pdcd11, Tmem175, Rnf220, Gm14325, Dlx6, Pex14, Rufy2, Bmal2, Plekhm3, Mdc1, Rnf115, H3c2, Ccnl1, Mfap4, Gnl3l, Ficd, Trappc14, Mrtfa, Ticam1, Cxxc1, Tspyl2,
Use1, Ercc6l, Tenm4, Ralgds, Utp6, Pars2, Morc3, Gm28044, Supt20, H60b, Hscb, Incenp, Serhl, Card10, N4bp1, H2ac8, Itga10, Wwp2, Fbxo6, Rexo1, Angptl1, Ankrd17, Rbl1, Cebpd, Peds1,
Fgd5, Zfp277, Xiap, Usp24, Anapc7, Ak5, Tiparp, Nomo1, Rhoc, Prelid2, Atp2b1, Coro6, Mis18bp1, Gm19426, Ralbp1, Hnrnph1, Npy2r, Spag7, Zfp64, Acp6, Arfrp1, E2f7, Ssx2ip, Slc39a11, Lama1,
Zfp663, Gga3, Csf1, Trnp1, Dpm2, Kif3c, Macf1, Clcn5, Plcb3, Cnot6l, Kdm4d, Herc1, Timm8b, Psen1, Arpc3, Ep300, Vapb, Dnajb6, Smim13, Cd63, Etv5, Mlf2, Cyld, Tmem131l, Snai1,
Arpp19, Abhd17b, Gja5, Rfc1, Six2, Vamp1, Tmem87a, Gfpt2, Lmbrd2, Urb2, Hecw2, Slc33a1, Tpr, Mrpl17, Mcf2l, Pdzd9, Ipo11, Cyb561d1, Ucp2, Diablo, Trim68, Pcnx2, Magi2, Tpst2, Rgs5,
Pnp, BC024978, Gm37240, Fkbp7, Dad1, Snx31, Katnip, Kctd13, Mtch1, Smtnl2, Ddost, Dtx4, Gprin3, Foxp2, Vasn, Cdc34, Erp44, Ing4, Ywhae, Sars1, Nus1, Ap1s3, Tubgcp4, Rbm38, Yif1a,
Lmbr1, Fam131b, Plpp5, Napa, Slc7a6os, Ctdnep1, Lyrm4, Heatr6, Gna12, Chrm2, Sumo1, Klhl32, Cyfip1, Xylt1, Chn1, Zfp212, Tmem138, Capza2, Scg5, Ankle1, Chkb, Syngr4, Tia1, Cdk20, Gosr1,
Cyp1b1, Chd2, Edem2, Zfp157, Ift57, Pja2, Borcs8, Zfp62, Sfxn5, Ankrd2, Zfp286, Bcorl1, Ybx2, Bmp1, Fktn, Ppp1r3c, Mylip, Brix1, Mgll, Tmem240, Stt3b, Rad18, Derl3, Kantr, U2af2,
Gdf11, Setd2, Radx, Kcmf1, Zfp438, Mtres1, Pfas, Mpzl1, Cdc42bpb, Uqcc6, Pdgfc, Mpz, Tmppe, Dock3, Zfhx4, Stx17, Uqcrb, Poldip3, Itpr2, Sgsh, Mysm1, Phkg2, Nckap5, Fam20b, Akr1c19,
Rgs12, Mia2, Chst2, Rmnd5a, Zfp24, Col1a2, Ap2s1, Zcchc4, Tax1bp1, Ebf4, Pianp, Cdc25c, Alg2, Pcnp, Baz1b, Cntnap2, Abcc1, Ddx41, Igf2bp3, Dhx40, Nle1, Dhrs7b, Scrn2, Sirt2, Bid,
Ccng1, Ppp1r10, Polr2j, Ubfd1, Snapc1, Trgv7, Spsb1, Eif1a, Nol12, Ssr2, Golph3l, Erlec1, Cert1, Srsf10, Abhd2, Gypc, Usp19, Nip7, Zmiz2, Usp29, Psmg1, Amdhd2, P3h1, Lamtor3, Plce1,
Rpl23a, Rnf144a, Wdr12, Limk2, Pde9a, Cdc42se1, Tctn3, Pi4kb, Tigd3, Plxna3, Gigyf2, Dok5, Gpr63, Ap4e1, Cdk15, Dll3, Rcc1, Taf10, Anks3, Cntnap5b, Zfp472, Zfyve21, Cdk7, Stip1, Psmc1,
Setd7, AU040320, Slc50a1, Etnk2, Trank1, Ndufb2, Enox2, Meis2, Fdx2, Eps15, Thap12, Nfix, Micos13, Mettl21e, Timmdc1, Mrpl9, Ubl5, Kctd6, Pias3, Ak6, Ahdc1, Vps37a, Smim33, Champ1, Myd88,
Atg4a, Med13l, Lcorl, Ybx1, Stx5a, Gatd1, Polr3f, Epo, Tcp11, Tgfbrap1, Ktn1, Isca1, Eif4a3, D3Ertd751e, Zbtb2, Srxn1, Ubxn8, Cnnm1, Chmp7, Parva, Ccne1, Mbd3, Ddc, Atp13a2, Slc7a2,
Acp3, Mtnd2, Scyl2, Atp6v1e1, Trp53inp2, Nol4, Cchcr1, Trp53bp1, Satb1, Nop56, Ndrg3, Mrgprf, Klf9, Rpa1, Ccdc13, Stk38, Megf8, Psmd14, Prcp, Atp6v0a1, Ago1, Elavl3, Ndufs2, Cpne4, Pacsin3,
Hivep2, Tmem185a, Dxo, Eaf2, Rnf6, Pnpla2, Rlf, Spg11, Tcf19, Akirin2, Klhdc10, Zfp180, Lrrc17, Serpina3i, Ss18, Lrrfip2, Dync1li1, Mindy3, Sox9, Aloxe3, Dusp22, Dysf, Adamts8, Esam, Acot13,
Dars2, Nr2c2, Cdk8, Dppa1, Rhot1, Plekhm2, Aire, Mrps18a, Rps10, Vps26b, Umad1, Fam168b, Pmvk, Ccdc157, Arl2bp, Il1rapl1, Ski, Cemip, Fip1l1, Srp9, Micall2, Slc25a19, Nr2c2ap, Klhl26, Kremen2,
Plekhj1, Armh3, Zfat, Tmed2, Dusp15, Hipk2, Cldn20, Gm9936, Tmem151a, Nudt13, Pnpla3, Trim3, Tpi1, Inpp5e, Cfap184, Rpia, Ikbip, Rnf38, Ackr4, Kat2a, Mthfr, Rmnd1, Disp3, Xxylt1, Plod3,
Dicer1, Nol3, Mettl1, Sema3a, Tbc1d22a, Bin3, Cenpt, Cflar, Pkn1, Clns1a, Elovl2, Dtwd2, Ttc4, Ccdc71l, Ganc, Fibp, Rph3al, Adra1b, Amotl2, Pim2, Cald1, Ldlrap1, Map2k5, Marcks, Nudc,
Taf7, Ptprk, Pygo2, Sec11c, Emc8, Phlda1, Creb1, Atp6v0d1, Gar1, Thumpd1, AI987944, Adrb2, Cdin1, Gucd1, Setmar, Siral2, Prpf4b, Lrrk1, Snrpb2, Selenoh, Erc2, Dkc1, Zscan26, Bccip, Sema5a,
Gm28042, Insr, Elovl7, Cdkn1c, Tut1, Nudt17, Crebzf, Usp39, Pfdn4, Fcf1, Prex1, 6820408C15Rik, Ubap2l, Rplp1, Nras, Ppme1, Ilk, Serpinh1, Add1, Actr3, Slc43a3, Sh3yl1, Crocc, Trim11, Snrnp25,
Stx2, Pomt2, Pigm, Lpar6, Setd6, Tmem237, Mien1, Cdk17, Arap1, Tmem165, Kcp, Nabp1, Dusp18, Kdelr1, Ccdc177, Zfp354c, Rnf26, Sdccag8, Gstp1, Prcd, Rxrb, Clu, Snapc2, Ido2, Sco1,
Klhl4, Cdh18, Ddx59, Chek2, Ppp2r3d, Serpini1, Pex1, Uqcrc2, Fbxl13, Sucla2, Jam3, Zfp358, Pdik1l, Nr1h3, Zfp37, Srrt, Ints13, Ptprd, Cops8, Abhd11, Apela, Ttll13, Usp53, Odad3, Ica1,
Mroh1, Smpd3, A530084C06Rik, Ror2, Pla2g2c, Fgf2, Rrm1, Uggt2, Gm28308, Gm527, Arl4a, Gmip, Gramd1b, Efcab14, Ttc14, Ppard, Erp29, Alkbh2, Cox6c, Nbeal1, Socs6, Mcm3, Ift52, Rnf111, Sema6b,
Snx14, Ppp1r3b, Pmp22, Mllt6, Zfp953, Grhl2, Atm, Tspyl4, Cimap3, Rnf20, Snrnp27, Secisbp2, Gli3, Tgif1, Map4, Nuak2, Fyttd1, Rasgef1c, Sacm1l, Psmc2, Dop1b, Evi5, Slc22a21, Rpp14, Ddx52,
Xndc1, Rai14, Jam2, Gfpt1, Lsm2, Gm20518, Cped1, Zfp707, Slc39a13, Ssh1, Plppr5, Srsf3, Nup153, Gprasp1, Snrpg, Capzb, Slc26a7, Klc1, Slc30a6, Tmem106b, Raph1, Ankzf1, Ubald1, Cdon, Gys1,
Gmnc, Tmem100, Adar, Smim26, Calm1, Agtr1a, Sh2b1, 1700056E22Rik, Sfpq, Desi2, Ebf2, Atr, Zkscan2, B3gnt2, Sgms2, Ift140, Mbtps2, Carmil1, Acat1, Kbtbd2, Egfr, Ubac1, Pxdn, Hebp2, Tbcd,
Ldha, Ccdc8, Nrg2, Nrxn2, Mb21d2, Ccnl2, Trp53bp2, Igfbp2, Sgms1, Nfkbid, Stx19, Dnai2, Lhx2, Afap1l1, Caskin2, Tpm2, Dcbld2, Mlx, Zfp595, Dnajc11, Olfm2, Gspt2, Pkdcc, Exosc4, Srfbp1,
Magee1, Casc3, Hs6st2, Xtbd1, Tulp4, Cttnbp2nl, Tmco1, Bspry, Upf3b, Mknk2, Siva1, Ttc8, Prickle1, Kidins220, Fam53a, Rpl37, Pigv, Zfp119b, Myc, Zdhhc21, Mnt, Daw1, Trir, Trit1, Tes,
Hmgxb4, Rad51c, Myl12a, Stat5a, Cars2, Pctp, Gfm2, H2ac22, Mrfap1, Shmt2, Alkbh8, H2ac6, Zfp1003, Cdkn1b, Zfp709, Lck, Pafah2, Mcm6, Spcs3, Tmem79, Bcl2l11, Arl2, Ndufb3, Tyw2, Meox1,
Gtf3c6, Rpl32, Cib2, Txndc5, Cdca7l, Cks1b, Stac2, Senp8, Abi1, Esyt2, Ppt1, Braf, Slc22a17, Cntrob, Mettl3, Dglucy, Fbxl20, Hsdl1, Metrnl, Ccdc110, Usp16, Gria3, Tnpo2, Sptlc2, Grb7,
Rpl18a, Gnb4, Zfp93, Srebf2, Fbxo24, Fnbp1, Slc16a6, Sh2d5, Tnrc6c, Zbtb17, Plag1, Rrn3, Magel2, Vps13b, Srcin1, Cenpb, Nfs1, Npas2, Chrd, Dbf4, Mrps2, Ctsa, Bicdl1, Fam78a, Cat,
Sesn2, Golga7, Kif23, Uaca, Hdgfl3, Kif20a, Elmod3, Hltf, Lca5l, Afdn, Iqank1, Celf1, Ikbkg, Smurf1, Lox, Ptcd2, Asb15, Adprm, Cdhr1, Cox7c, Xrcc4, Qtman, Fbxo27, Pyurf, Cep126,
Zyx, Tmub1, Lars1, Wbp2, Madd, Apc2, Lemd1, Nob1, Nucleolin, Smarcc2, Pias2, Prpf40a, Hnrnpk, Cacna2d1, Cadps, Adamts9, Pitpnc1, 2310022A10Rik, Eif2b2, D2hgdh, N4bp2, Fbxl19, Abhd18, Cip2a, Vps41,
Acvr2a, Zfp770, Impa1, Otud3, Kcnk5, Kcnn2, Zfp791, Tomm40l, Cnbp, Slx9, Kansl1, Mier1, Phyhip, Rnd1, Katnal2, Zfp687, Atrnl1, Setd1a, Rdh14, Hapln1, Ndufaf8, Syncrip, Zfp142, Ier5, Pdp2,
Pnliprp1, Wnk1, Ado, Pdap1, Col9a1, Tex10, Kbtbd3, Tceal5, Pip4k2c, Sppl2b, Ccdc106, Atg3, Gba1, Pofut1, Stx7, Cry2, Fzd8, Mthfd1, Ndel1, Cacnb4, Clcc1, Cutc, Phf21b, Tmem125, Actr10,
Zfp933, Cnot8, Poc5, Atp5f1b, Ankrd13a, Ndufaf4, Mthfsd, Fbxo30, Strip1, Rxylt1, Dgcr6, Gpt2, Srr, Pld3, Tmem160, Cfl2, Spopl, Zfp207, Cttn, Dcaf15, Rab12, Oxnad1, F3, Nfat5, Parvb,
Knl1, Etv3, N4bp3, Eif2s2, Slc20a2, Lmntd1, Zdhhc12, Exoc8, Dmac1, Rnf215, Atg7, Lonp2, Ptov1, Hectd3, Spata2, Nupr2, Depdc7, Mrpl30, Cdpf1, Hacd2, Ndufaf6, Rbm4b, Sox8, Zfp27, Cyp2j9

Transcription factor: Shox2 (SHOX homeobox 2)
